Organism: Homo sapiens
Source: miEAA, TAM Function precursor

microRNAs (18):
- hsa-mir-122
- hsa-mir-125a
- hsa-mir-130a
- hsa-mir-145
- hsa-mir-181b-1
- hsa-mir-181b-2
- hsa-mir-195
- hsa-mir-223
- hsa-mir-33b
- hsa-mir-378a
- hsa-mir-378b
- hsa-mir-378c
- hsa-mir-378e
- hsa-mir-378f
- hsa-mir-378g
- hsa-mir-492
- hsa-mir-494
- hsa-mir-543

microRNA set: Insulin Resistance
